Disease: Aortic Remodeling
Species: Mus musculus
Database: Rat Genome Database disease ontology annotations
Description: The active alterations of aortic wall structure.
Identifier: DOID:9009023
Parent terms: is a Vascular Remodeling
Evidence codes: IDA direct assay; ISO sequence orthology

Genes annotated directly (3):
- Serpine1 (serine (or cysteine) peptidase inhibitor, clade E, member 1): treatment, ISO PMID:26693246
- Ifnb1 (interferon beta 1, fibroblast): ameliorates, IDA PMID:17466308
- Etv2 (ets variant 2): ameliorates, IDA PMID:29191922
